Organism: Homo sapiens
Source: singleCellBase
Tissue: Kidney

Markers, PMID 32107344 (2):
- FXYD4 (FXYD domain containing ion transport regulator 4)
- STC1 (stanniocalcin 1)

Cell type: Pc, Kidney
Papers: Single cell transcriptomics identifies focal segmental glomerulosclerosis remission endothelial biomarker
